Organism: Homo sapiens
Source: Enrichr library Azimuth 2023
Set type: marker genes of a cell type
Resource: https://azimuth.hubmapconsortium.org/

Genes (9):
DKK2 ZMAT4 ZNF385D NMU SST THSD7A EPSTI1 ELFN1 NR2F2-AS1

Gene set: Motor Cortex-cross-species cluster-Sst+ GABAergic Neuron 3
